Organism: Homo sapiens
Source: DSigDB
Evidence: approved drug, PubChem bioassay activity

Targets (44):
- AVPR1A (arginine vasopressin receptor 1A)
- HCRTR1 (hypocretin receptor 1)
- CCR6 (C-C motif chemokine receptor 6)
- USP1 (ubiquitin specific peptidase 1): Potency 28.1838 uM
- VDR (vitamin D receptor): Potency 1.8996 uM
- MAP4K2 (mitogen-activated protein kinase kinase kinase kinase 2)
- KCNQ1 (potassium voltage-gated channel subfamily Q member 1)
- ESR1 (estrogen receptor 1): Ratio Potency (uM) 1.69136 uM; Potency 3.378 uM; Potency 4.7716 uM; Ratio Potency (uM) 5.15221 uM
- PPARD (peroxisome proliferator activated receptor delta): Potency 3.7575 uM
- AR (androgen receptor): Potency 0.4216 uM; AR Potency (uM) 0.530804 uM; Ratio Potency (uM) 0.848517 uM; Potency 3.378 uM
- NR3C1 (nuclear receptor subfamily 3 group C member 1): Ratio Potency (uM) 0.710978 uM
- BCL2L1 (BCL2 like 1)
- MDM4 (MDM4 regulator of p53)
- IL1B (interleukin 1 beta)
- TDP1 (tyrosyl-DNA phosphodiesterase 1): Potency 0.0073 uM; Potency 0.1458 uM; Potency 0.2661 uM
- CRHR2 (corticotropin releasing hormone receptor 2)
- GSTO1 (glutathione S-transferase omega 1)
- ERG (ETS transcription factor ERG): Potency 3.1623 uM
- NFE2L2 (NFE2 like bZIP transcription factor 2): Ratio Potency (uM) 0.779053 uM
- PLA2G7 (phospholipase A2 group VII)
- PPARG (peroxisome proliferator activated receptor gamma): Potency 4.216 uM
- WRN (WRN RecQ like helicase): Potency 31.6228 uM
- POLK (DNA polymerase kappa): Potency 35.4813 uM
- MCL1 (MCL1 apoptosis regulator, BCL2 family member)
- PREPL (prolyl endopeptidase like)
- CYP19A1 (cytochrome P450 family 19 subfamily A member 1): Potency 3.3491 uM
- ATAD5 (ATPase family AAA domain containing 5): Potency 0.8413 uM; ATAD5 Potency (uM) 0.943918 uM
- RAPGEF4 (Rap guanine nucleotide exchange factor 4): Potency 112.202 uM
- TP53 (tumor protein p53): Potency 0.7498 uM; Ratio Potency (uM) 1.12185 uM
- NR1H4 (nuclear receptor subfamily 1 group H member 4): Ratio Potency (uM) 2.19567 uM
- RAPGEF3 (Rap guanine nucleotide exchange factor 3): Potency 100.0 uM
- MDM2 (MDM2 proto-oncogene)
- APOBEC3A (apolipoprotein B mRNA editing enzyme catalytic subunit 3A)
- ATXN2 (ataxin 2): Potency 35.4813 uM
- IDH1 (isocitrate dehydrogenase (NADP(+)) 1): Potency 3.2643 uM
- OXTR (oxytocin receptor)
- LYPLA1 (lysophospholipase 1)
- POLH (DNA polymerase eta): Potency 50.1187 uM
- CRHBP (corticotropin releasing hormone binding protein)
- PADI4 (peptidyl arginine deiminase 4)
- POLI (DNA polymerase iota): Potency 79.4328 uM
- APAF1 (apoptotic peptidase activating factor 1)
- PPME1 (protein phosphatase methylesterase 1)
- PLK1 (polo like kinase 1): Potency 5.3233 uM

Compound: idarubicin hydrochloride
